Set: LN-464
Species: Homo sapiens
Database: Enrichr library DepMap CRISPR GeneDependency CellLines 2023
Set type: genes whose CRISPR knockout reduces the fitness of a cancer cell line
Resource: https://depmap.org/

Genes (438):
MTCL2, CHTOP, NUTM2A, RBM15, MRPL14, TRMT10C, UGP2, MRPL13, GON4L, CEP97, COX11, PPCDC, NME2, SINHCAF, AIFM1, C19orf25, IBA57, VPS52, BRAF, PGM3, TSEN34, OR4D2, SLC4A7, MRPL16, GLRX5,
PHF12, POLG, CDS2, CCDC74B, TUFM, AASDHPPT, CACNB3, UBA6, UBR5, NSMCE2, LIPT1, LARS2, GOLGA6B, XYLT2, AARS2, PRORP, NACA2, CCS, RANBP3, LENG1, GCN1, PET117, SLC25A51, DERL2, MRPL2,
UMPS, AMY2A, MRPL50, PDZK1IP1, TOMM70, LCMT1, MRPL54, CSH2, DICER1, TSPYL5, HAP1, ISCA1, EPS8L3, KPNA2, MRPS27, MRPS7, DDX28, HUS1, PRUNE1, PARN, DNLZ, RBSN, FAF2, MRPL3, EIF5B,
TAF1D, EMC4, MRPS35, MICALL1, NDUFS1, HIGD2A, DPM3, GPI, NAMPT, SLC25A1, BTAF1, DPM2, MAPRE1, BCS1L, MRPL11, EMC1, NFRKB, NDUFA10, OXSM, RPRD1B, OTUD5, KDM8, UQCRQ, PGP, COX8A,
TIPRL, TRUB2, MEAF6, PDCL3, MRPS15, PPHLN1, UNC50, BRCA1, TLK1, KMT5B, LIAS, GART, SPMIP6, SSBP1, COA6, E2F3, THAP12, CAD, KGD4, HEXIM1, GTF3C6, COX4I1, ARHGEF5, COX19, WDTC1,
DDI2, IGFBP6, UQCR10, C1D, UBAP2L, KRTAP4-3, NDUFV2, NDUFA2, DRAP1, MRPL47, RPUSD4, GLRX3, METTL17, MRPL46, MRPS28, MRPS9, GOT2, ATP6V0A1, ADAT2, PARS2, TRMT6, TBX2, OR10A4, PFAS, COXFA4,
PSMG1, MECR, MMACHC, PMVK, JPT1, MRPS6, ATP5PO, NDUFA8, VMA21, POLR1G, ZFAND5, CDK5RAP3, SPATA31A7, CTAGE9, EIF3L, ACTR5, RNF123, BAP1, MAPK1, COX15, TXNRD1, KRABD5, MRPS18B, INTS14, KRTAP17-1,
ALDH18A1, STARD7, FFAR4, TFAP2A, MRPS26, MRPL48, ZW10, MMGT1, TMX2, HJV, MTIF2, TPK1, UBE2V1, DHX30, NDUFAF7, MRPL24, NDUFB8, RMI2, GPR3, ATP5MG, MRPL23, TMEM41B, MED16, TSLIG3B, MRPL18,
MRPS25, CDC42SE1, TIMM8A, KAT2A, MRPL19, MRPL17, PTCD1, FOXRED1, PPA2, ODR4, GADD45GIP1, PDS5A, KEAP1, COX6C, ASNS, AK2, H2AC7, SUZ12, ZNF143, DPH1, KIF2A, COX10, ATP5ME, TEFM, MLX,
MRM3, WDR73, TRAPPC2L, MRPL28, COA7, MRPS2, UTP14A, IMMT, GATAD1, NASP, YTHDF2, TMSB10, MRPL15, MRM2, DPH2, RAC3, MICOS10, RPIA, KRTAP9-6, DARS2, SLC16A1, SLC31A1, INHBE, SLC25A26, OR6C6,
KCTD10, H3C3, TRNAU1AP, MRPL40, HEATR3, PPP6C, SIGLEC8, DMRTA2, TRIR, NR2C2AP, DLD, RB1CC1, OGA, MED10, CARM1, PSTK, MRPL9, DUXA, PHC1, DPY30, ASF1A, CTC1, DSCC1, PRPF39, PRKAR1A,
RPRD2, CCDC137, DUSP4, CCNE1, SEPHS2, NFE2L1, SOX9, GFM1, EIF3K, H3C11, COASY, OVGP1, PPP6R3, GRSF1, HSD17B10, CHTF8, MTG1, MIPEP, SLC25A38, NDUFV1, MCMBP, DHODH, MED19, DDA1, ATIC,
DCP2, NRDC, MT2A, UXS1, UQCRB, SNRPA, NDUFA13, PRDM10, BRD2, MRE11, NR0B2, DNAJA1, NDUFB6, ZNF236, OR4N2, ALG12, SLC20A1, ENO1, ZFX, QRSL1, IPPK, CYB561D1, EIF2AK4, CHTF18, UBIAD1,
ELOA, PDSS1, ZNF511, CITED4, H3C4, KATNB1, MAFF, TWNK, FKBP10, RBM33, AHCYL1, NSMCE4A, TIMM17A, CUL2, ZRANB2, UFC1, EHMT2, FERMT2, COA5, SULT1A1, UFL1, DDX1, FARS2, ZEB2, UFM1,
SDHAF2, SRM, MRPL12, MRPL58, DLST, TSFM, NDUFA6, NCOA4, MED24, NFYA, SLF1, PITRM1, ZFC3H1, SOWAHC, MTHFD1, ZMYND8, FPGS, TMCO6, KIF14, THRAP3, MAP2K1, POLE4, AKIRIN1, ZNF468, COX5B,
NSUN4, RNASEH2C, MED7, COX6B1, NOA1, ZC3H10, SOX10, HNRNPA2B1, SLC38A2, KRT33A, ATXN10, CYC1, UBA5, FOXO3, EMC2, IQCF1, ADSS2, KDM5C, CA5A, SDHA, CYB5R4, PYURF, PNISR, POLE3, ANKRD52,
ATP5PF, FASN, IMPDH2, IREB2, LARP1, EARS2, RFK, SDHB, MKRN1, PPP2R2A, RTRAF, TFPT, C1QBP, RPL41, TKT, CCDC6, PLEKHM1, RARS2, GNPNAT1, NMNAT1, MED23, UCHL5, PC, MZT2A, COA3,
CAND1, HARS2, ELAVL1, WARS2, DCPS, NIPBL, FANCM, STAMBP, POTEH, NDUFS2, RCC1L, SLC25A19, PRCC
